# Renal TK-10 BTO:0004283 TK10 NCI60

Organism: Homo sapiens
Source: Enrichr library ProteomicsDB 2020
Set type: proteins with high abundance in a cell line or tissue by mass spectrometry
Resource: https://www.proteomicsdb.org/

Genes (221):
MED31, IL18R1, PNPO, TPM1, ADAT1, CDC42EP4, ARHGEF40, PURA, POLK, GPATCH2, FHL2, TXN, STXBP4, KIFC3, TBX3, TRERF1, TNRC18, MAPT, SEPTIN3, UPP1, GDA, TNRC6C, STK25, BCOR, MANSC1,
SREBF2, CASZ1, CYRIA, DDAH1, SYNPO, PLIN2, COL4A1, TJP2, PGM5, S100A2, SPTBN1, ACO1, PTGR1, DNM1, FKBP1A, PRTFDC1, HSPB6, HGD, DCAF6, MATN2, RASA1, AKR1B1, TCEA3, NEBL, PPFIBP1,
PHF12, SNRPE, PTPN14, ARMC9, TMSB10, TAGLN2, MKRN1, REST, EPS8L2, SVIL, DVL3, LGALS3BP, ZFAND3, ZBTB2, TANC2, TBL1X, MDK, SENP6, PRUNE2, MSI2, DGKH, RNF220, CDKN2C, FOSL2, LOXL2,
CTIF, TMSB4X, TP53BP2, PTPRF, FBXL15, KBTBD2, PPIA, MAP7D2, SEPTIN8, TNC, LAD1, PHLDA3, EIF6, GTF2IRD1, ITPA, TJP1, FBXO11, CBFA2T2, PRPF18, GAA, HYI, ZNF3, FAAP100, RGL2, HSPG2,
NUDT14, NMT2, TGM2, PPP1R9A, HNF1B, MAGOH, BARD1, PLEKHA2, MYO5A, PARD6B, LRRC58, CAP1, ANXA4, ARHGAP29, BMP2K, ANKRD16, TOM1L1, FAIM, ARHGAP39, WDR54, FCER1G, TFPI2, FILIP1L, PHLDB1, PPFIA1,
CLSTN1, PCMTD1, PLIN3, MYL6B, DPYSL4, UBXN2B, NTAN1, LYST, POLI, CUTA, TINAGL1, NUDT5, HEXIM2, ARHGEF5, LARP6, VAT1, NT5C, RPP25L, MYO5C, COMMD5, PHAF1, GAMT, WDR55, PTPN13, AFAP1L2,
GTF2H5, PSAP, PRDX1, ERC1, ACLY, ZC3HAV1L, PRPSAP1, BCL9, SRI, LMTK2, NDEL1, NR2F2, NBEA, TFPI, DDX49, TUBA4A, HDGF, MAPRE3, TBC1D2, IMPA2, IGFBP7, RIPK2, HTRA1, USP40, NUTF2,
C19orf33, TPCN1, RARRES2, STARD13, CSE1L, WDR20, SIK2, TGFBI, ERI3, CMPK1, GALK1, WDR45B, SHMT1, CTTN, SNX14, AHDC1, CSPP1, P3H2, YEATS2, SRGAP1, PARK7, SMAD3, LAMA5, TAB2, EPC1,
MTMR10, COL14A1, CCP110, PLXNA2, CA2, UBE2H, VCAN, CAPG, ANAPC13, RASSF7, WIPF2, AGAP1, ITGB8, KDM6A, ABL2, TTC21B, RBKS, PTPA, PDZD11, SEPTIN2, EVI5
